# nabumetone CTD 00001691

Organism: Homo sapiens
Source: Enrichr library DSigDB
Set type: genes related to a drug: targets, kinase assay hits, perturbation signatures and literature links
Resource: http://tanlab.ucdenver.edu/DSigDB/DSigDBv1.0/

Genes (13):
- AHR (aryl hydrocarbon receptor)
- BCL2 (BCL2 apoptosis regulator)
- CYP1A2 (cytochrome P450 family 1 subfamily A member 2)
- ESR1 (estrogen receptor 1)
- FOS (Fos proto-oncogene, AP-1 transcription factor subunit)
- HSPA7 (heat shock protein family A (Hsp70) member 7 (pseudogene))
- NFE2L2 (NFE2 like bZIP transcription factor 2)
- NR0B1 (nuclear receptor subfamily 0 group B member 1)
- NR5A1 (nuclear receptor subfamily 5 group A member 1)
- SELL (selectin L)
- SMN1 (survival of motor neuron 1, telomeric)
- SMN2 (survival of motor neuron 2, centromeric)
- UTRN (utrophin)
